Organism: Homo sapiens
Source: Harmonizome dataset Reactome Pathways 2024
Set type: pathway
Association: protein-pathway associations from curated pathways
Measurement: association by literature curation

Genes (59):
- AGRN (agrin)
- COL4A2 (collagen type IV alpha 2 chain)
- COL11A1 (collagen type XI alpha 1 chain)
- SDC4 (syndecan 4)
- COL5A2 (collagen type V alpha 2 chain)
- SDC1 (syndecan 1)
- VTN (vitronectin)
- SDC2 (syndecan 2)
- ITGB4 (integrin subunit beta 4)
- LAMA4 (laminin subunit alpha 4)
- LAMB3 (laminin subunit beta 3)
- LAMA5 (laminin subunit alpha 5)
- PDGFB (platelet derived growth factor subunit B)
- COL4A1 (collagen type IV alpha 1 chain)
- LAMC2 (laminin subunit gamma 2)
- THBS1 (thrombospondin 1)
- COL5A3 (collagen type V alpha 3 chain)
- TGFB1 (transforming growth factor beta 1)
- PRKCA (protein kinase C alpha)
- COL1A1 (collagen type I alpha 1 chain)
- COL1A2 (collagen type I alpha 2 chain)
- COL3A1 (collagen type III alpha 1 chain)
- HSPG2 (heparan sulfate proteoglycan 2)
- ITGB3 (integrin subunit beta 3)
- ACTN1 (actinin alpha 1)
- NTN4 (netrin 4)
- COL4A3 (collagen type IV alpha 3 chain)
- COL4A4 (collagen type IV alpha 4 chain)
- TTR (transthyretin)
- LAMC1 (laminin subunit gamma 1)
- SDC3 (syndecan 3)
- LAMB2 (laminin subunit beta 2)
- COL4A5 (collagen type IV alpha 5 chain)
- ITGB1 (integrin subunit beta 1)
- DDR2 (discoidin domain receptor tyrosine kinase 2)
- CASK (calcium/calmodulin dependent serine protein kinase)
- DAG1 (dystroglycan 1)
- ITGA6 (integrin subunit alpha 6)
- NRXN1 (neurexin 1)
- COL2A1 (collagen type II alpha 1 chain)
- DDR1 (discoidin domain receptor tyrosine kinase 1)
- LAMC3 (laminin subunit gamma 3)
- ITGB5 (integrin subunit beta 5)
- COL5A1 (collagen type V alpha 1 chain)
- LAMA2 (laminin subunit alpha 2)
- ITGA2 (integrin subunit alpha 2)
- DMD (dystrophin)
- FN1 (fibronectin 1)
- TRAPPC4 (trafficking protein particle complex subunit 4)
- TNC (tenascin C)
- PDGFA (platelet derived growth factor subunit A)
- COL4A6 (collagen type IV alpha 6 chain)
- COL10A1 (collagen type X alpha 1 chain)
- LAMB1 (laminin subunit beta 1)
- LAMA3 (laminin subunit alpha 3)
- ITGAV (integrin subunit alpha V)
- FGF2 (fibroblast growth factor 2)
- COL11A2 (collagen type XI alpha 2 chain)
- LAMA1 (laminin subunit alpha 1)

Set: Non-integrin membrane-ECM interactions
Link: https://reactome.org/PathwayBrowser/#/R-HSA-3000171
